PE(20:0/20:0)
Homo sapiens, Harmonizome dataset HMDB Metabolites of Enzymes

Link: http://www.hmdb.ca/metabolites/HMDB09229
Set type: metabolite
Association: protein-metabolite associations by manual literature curation
Measurement: association by literature curation

Genes (42):
- PLA2G5 (phospholipase A2 group V)
- PLA2G6 (phospholipase A2 group VI)
- PLA2G1B (phospholipase A2 group IB)
- PLD2 (phospholipase D2)
- ATP10D (ATPase phospholipid transporting 10D (putative))
- PISD (phosphatidylserine decarboxylase)
- ATP8B3 (ATPase phospholipid transporting 8B3)
- ATP11C (ATPase phospholipid transporting 11C (ATP11C blood group))
- SELENOI (selenoprotein I)
- ATP8B2 (ATPase phospholipid transporting 8B2)
- ATP8B4 (ATPase phospholipid transporting 8B4 (putative))
- ATP10A (ATPase phospholipid transporting 10A (putative))
- PLA2G3 (phospholipase A2 group III)
- PLA2G4B (phospholipase A2 group IVB)
- PLA2G12B (phospholipase A2 group XIIB)
- NAPEPLD (N-acyl phosphatidylethanolamine phospholipase D)
- PLD1 (phospholipase D1)
- PLA2G2F (phospholipase A2 group IIF)
- PLA2G10 (phospholipase A2 group X)
- PEBP4 (phosphatidylethanolamine binding protein 4)
- PLSCR2 (phospholipid scramblase 2)
- PLSCR4 (phospholipid scramblase 4)
- ATP8A2 (ATPase phospholipid transporting 8A2)
- PLA2G2D (phospholipase A2 group IID)
- ATP9A (ATPase phospholipid transporting 9A)
- PLSCR1 (phospholipid scramblase 1)
- PLD3 (phospholipase D family member 3)
- CEPT1 (choline/ethanolamine phosphotransferase 1)
- PLA2G4A (phospholipase A2 group IVA)
- ATP8A1 (ATPase phospholipid transporting 8A1)
- ATP11B (ATPase phospholipid transporting 11B (putative))
- ATP11A (ATPase phospholipid transporting 11A)
- PLTP (phospholipid transfer protein)
- ABHD4 (abhydrolase domain containing 4, N-acyl phospholipase B)
- PLA2G2E (phospholipase A2 group IIE)
- PEMT (phosphatidylethanolamine N-methyltransferase)
- PLSCR5 (phospholipid scramblase family member 5)
- ATP10B (ATPase phospholipid transporting 10B (putative))
- PEBP1 (phosphatidylethanolamine binding protein 1)
- ATP8B1 (ATPase phospholipid transporting 8B1)
- PLSCR3 (phospholipid scramblase 3)
- PLD4 (phospholipase D family member 4)
